Onda 9
Homo sapiens, Enrichr library DepMap CRISPR GeneDependency CellLines 2023

Set type: genes whose CRISPR knockout reduces the fitness of a cancer cell line
Resource: https://depmap.org/

Genes (325):
BARD1, RHOT1, KIF14, KRTAP10-9, CCND3, THAP5, MYO1H, ARSB, OR4A5, TXNRD1, SCNM1, CYC1, WHAMM, CUL9, MTRF1L, HNRNPA0, RDM1, C3orf38, ZNF217, SLC35G1, FBXW12, LST1, SCRN2, CNIH4, TMEM80,
NDUFV1, CATSPERD, SNAP29, KMT2D, SPTSSA, C5orf15, KHDRBS1, MRPL58, COIL, MPP3, PIGH, GLI4, MAP1LC3B, GNB1, CACNB3, TRIB2, ITGAV, BCL2L13, DNAJA1, XYLT2, SIX1, ZEB2, SSBP3, FAM222B, SPAG9,
RARS2, ISYNA1, SMIM3, ZSCAN18, HNRNPA1L2, NDUFA2, SLC25A10, SERF2, ITGB5, ARL4D, CLDN6, ENDOG, VCL, EPOP, CSH2, TRIM46, SACS, TNFRSF12A, PRRC2A, SMPD4, LTB4R, MRPL50, EIF3L, VOPP1, VCPIP1,
GDF1, PRPF39, RNF123, ARHGEF5, MRPL17, KIF2C, RBM34, TNNT2, PPP2R5C, UBA5, NPEPPS, H4C3, H2AC8, S100A11, TEKT4, PDZD4, ZNF687, PHF12, CALML6, POGZ, H1-2, MARCHF9, LCN6, ALKBH4, IMPDH2,
DNM1, PSME1, JAZF1, RHPN1, RCC1L, C19orf38, ADAT3, OR4D9, CIAO2A, RHOA, MCEE, FOXO3, ABHD15, DYNC1LI2, SUZ12, ANKFY1, PDCD5, NSMF, UBQLN1, SOX9, RPP25L, TRIM61, ADRM1, GATAD2A, WASHC2C,
BAP1, POC1A, GLRX3, PDS5A, EEF1D, DAP, ZNRD2, IL9R, LRRC37B, MDM2, ANP32E, DACH1, LMNA, KRTAP10-1, ABHD17A, GORASP1, PEF1, GGN, TPSAB1, H2AC7, INTS10, EHMT2, TMEM230, TEAD4, GUCA2A,
RAB6A, MRPL28, CELSR3, ADGRE2, CARD10, ACD, INHBE, CCNT1, METTL17, BRD2, RSAD1, SLC25A28, OR2T27, PRKRIP1, GTSE1, ATP5IF1, NDUFA8, OR10H1, HCFC1R1, CCDC74B, NCOA4, METTL15, WWTR1, MT1X, RANBP3,
FBXL6, AP1G2, PDCL, SLC25A38, OLFML3, SLC25A5, UFM1, H2BC18, ANKRD11, H2AC21, UBE2S, ATP23, CRYGD, GON7, RRP36, MAP3K3, KIAA1143, PIGS, TLCD1, COX11, SCG5, RANBP1, STAMBP, MYO15A, CENPF,
CHRNG, FPGS, HSBP1, OVGP1, PTK2, TBC1D28, KLF16, TLN1, ZNF273, RASA4, MRPL9, SCPEP1, DPPA2, FAM50A, ZC3H3, OR4C46, ZNF317, CCDC137, GOLGA6B, TWF1, ARHGAP11A, CLK2, VTI1B, TADA2A, BLTP2,
TMEM97, GOLGA8R, EXOC2, RAC3, SERPIND1, ALDOC, GLRX5, OR1E2, PPM1D, NR2C2AP, HAPLN2, CBFB, C8orf33, SLC25A37, GLI1, SOWAHC, CCDC9, MIIP, WDR48, CDK5RAP2, MRPL16, MAPK15, NME2, HEATR5B, ALG10B,
MICOS10, TMSB10, VPS4A, RFWD3, SRRM2, PDCD6, RPL22L1, UBE2O, ATP5ME, PDCD6IP, PTBP1, NDUFB4, PRR22, FERMT2, PRUNE1, KNTC1, USP18, FAM110D, SOX2, AKTIP, ENSA, ZNF653, NFE2L3, PRCC, ARF6,
MSH3, LRRC37A2, TRAPPC14, SERINC4, DPM2, TREML2, FSCN2, OR4S1, TACC3, EAF1, ATP5MC1, OR1D5, AURKAIP1, PGAP2, NUTM2A, HSF1, GNB2, GJA3, MBTD1, PGBDF, GJA1, MUC20, FOSL2, LYSET, DNAJB6,
GPAT2, MZT2A, ARMC6, NDE1, KIF18B, BCS1L, P2RY6, FAM229A, CCDC78, SPAG5, FOXK1, PPP1R3E, BRI3, NISCH, BBLN, CMIP, MRPL19, CDK6, PKN3, NUDT16L1, HJV, MRPL20, KRTCAP2, H4C1, GSDMB
